Gene list: PMC3355932 F2
Species: Homo sapiens
Database: Enrichr library PFOCR Pathways 2023
Study: PMC3355932
Set type: genes read from a pathway figure of a published paper
Resource: https://pfocr.wikipathways.org/

Genes (12):
BCL2A1, GSK3B, BAD, FOS, JAK2, SRC, BCL2A1A, BCL2A1D, MTOR, ALK, BCL2A1B, JAK3
